Organism: Bos taurus
Source: Gene Ontology annotations
Aspect: biological process
Evidence codes: IEA electronic annotation

Genes annotated directly (1):
- EPRS1 (glutamyl-prolyl-tRNA synthetase 1): involved in, IEA

Further genes annotated to more specific terms (3):
- AKT1 (AKT serine/threonine kinase 1)
- IRS2 (insulin receptor substrate 2)
- THBS1 (thrombospondin 1)

GO term: regulation of long-chain fatty acid import into cell
Any process that modulates the frequency, rate or extent of long-chain fatty acid import into a cell.
Identifier: GO:0140212
Parent terms: is a regulation of fatty acid transport
Regulates: regulates long-chain fatty acid import into cell
Child terms with annotated genes: regulation of long-chain fatty acid import across plasma membrane (3); negative regulation of long-chain fatty acid import into cell (3)
